GO term: regulation of complement activation, lectin pathway
Species: Xenopus laevis
Database: Gene Ontology annotations
Description: Any process that modulates the frequency, rate or extent of the lectin pathway of complement activation.
Identifier: GO:0001868
Synonyms: regulation of complement cascade, lectin pathway
Parent terms: is a regulation of complement activation; is a regulation of innate immune response
Regulates: regulates complement activation, lectin pathway
Aspect: biological process
Evidence codes: IEA electronic annotation

Genes annotated directly: acts upstream of or within, IEA (6):
- XB5774338.L (uncharacterized XB5774338 L homeolog)
- XB5899881.L (uncharacterized XB5899881 L homeolog)
- fucolectin-e.S (epidermal fucolectin S homeolog)
- fucol-e.2.S (fucolectin-e, gene 2 S homeolog)
- XB5953580.L (uncharacterized XB5953580 L homeolog)
- ptx.S (pentraxin S homeolog)
